Organism: Rattus norvegicus
Source: Gene Ontology annotations
Aspect: biological process
Evidence codes: IBA biological aspect of ancestor; IEA electronic annotation; ISO sequence orthology

Genes annotated directly (1):
- Slc35a1 (solute carrier family 35 member A1): involved in, IBA; IEA; ISO

GO term: CMP-N-acetylneuraminate transmembrane transport
The directed movement of CMP-N-acetylneuraminate into, out of or within a cell, or between cells, by means of some agent such as a transporter or pore.
Identifier: GO:0015782
Parent terms: is a pyrimidine nucleotide-sugar transmembrane transport
